Organism: Saccharomyces cerevisiae S288C
Source: Saccharomyces Genome Database phenotype annotations

Genes whose perturbation gives this phenotype (1):
- MRX18 (17-beta-hydroxysteroid dehydrogenase-like protein): null, classical genetics PMID:31758572

Phenotype: resistance to chemicals: absent (myriocin)
Parent terms: is a resistance to chemicals: absent
